GO term: oligopeptide transport
Species: Arabidopsis thaliana
Database: Gene Ontology annotations
Description: The directed movement of oligopeptides into, out of or within a cell, or between cells, by means of some agent such as a transporter or pore. Oligopeptides are molecules that contain a small number (2 to 20) of amino-acid residues connected by peptide linkages.
Identifier: GO:0006857
Parent terms: is a peptide transport; is a nitrogen compound transport
Child terms with annotated genes: oligopeptide transmembrane transport (37); dipeptide transport (17); tripeptide transport (21)
Aspect: biological process
Evidence codes: IEA electronic annotation

Genes annotated directly: involved in, IEA (23):
- AT1G22540 (Major facilitator superfamily protein)
- AT1G22550 (Major facilitator superfamily protein)
- AT1G22570 (Major facilitator superfamily protein)
- AT1G59740 (Major facilitator superfamily protein)
- AT1G72120 (Major facilitator superfamily protein)
- AT1G72125 (Major facilitator superfamily protein)
- AT1G72130 (Major facilitator superfamily protein)
- AT2G26690 (Major facilitator superfamily protein)
- AT2G37900 (Major facilitator superfamily protein)
- AT3G45680 (Major facilitator superfamily protein)
- AT3G45690 (Major facilitator superfamily protein)
- AT3G45700 (Major facilitator superfamily protein)
- AT3G45710 (Major facilitator superfamily protein)
- AT3G53960 (Major facilitator superfamily protein)
- AT3G54450 (Major facilitator superfamily protein)
- AT5G13400 (Major facilitator superfamily protein)
- NRT1.1 (nitrate transporter 1.1)
- NRT1.6 (nitrate transporter 1.6)
- PTR1 (peptide transporter 1)
- PTR2 (peptide transporter 2)
- PTR4 (Major facilitator superfamily protein)
- PTR5 (peptide transporter 5)
- PTR6 (Major facilitator superfamily protein)

Further genes annotated to more specific terms (28):
- OPT1 (oligopeptide transporter 1)
- OPT7 (oligopeptide transporter 7)
- OPT9 (oligopeptide transporter 9)
- OPT8 (oligopeptide transporter 8)
- YSL4 (YELLOW STRIPE like 4)
- YSL5 (YELLOW STRIPE like 5)
- OPT4 (oligopeptide transporter 4)
- YSL7 (YELLOW STRIPE like 7)
- AT1G72140 (Major facilitator superfamily protein)
- OPT3 (oligopeptide transporter)
- OPT2 (oligopeptide transporter 2)
- AT5G46040 (Major facilitator superfamily protein)
- OPT5 (oligopeptide transporter 5)
- PTR3 (peptide transporter 3)
- AT2G40460 (Major facilitator superfamily protein)
- GGT2 (gamma-glutamyl transpeptidase 2)
- CLT3 (CRT (chloroquine-resistance transporter)-like transporter 3)
- YSL1 (YELLOW STRIPE like 1)
- CLT1 (CRT (chloroquine-resistance transporter)-like transporter 1)
- CLT2 (CRT (chloroquine-resistance transporter)-like transporter 2)
- YSL2 (YELLOW STRIPE like 2)
- ABCB28 (non-intrinsic ABC protein 8)
- AT5G45450 (Oligopeptide transporter OPT superfamily protein)
- AT5G14940 (Major facilitator superfamily protein)
- YSL3 (YELLOW STRIPE like 3)
- OPT6 (oligopeptide transporter 1)
- YSL6 (YELLOW STRIPE like 6)
- YSL8 (YELLOW STRIPE like 8)
